Organism: Xenopus tropicalis
Source: Gene Ontology annotations
Aspect: biological process
Evidence codes: IBA biological aspect of ancestor

Genes annotated directly (2):
- tbc1d25 (TBC1 domain family member 25): involved in, IBA
- clec16a (C-type lectin domain family 16 member A): involved in, IBA

Further genes annotated to more specific terms (3):
phf23, rubcn, tmem39a

GO term: regulation of autophagosome maturation
Any process that modulates the frequency, rate or extent of autophagosome maturation.
Identifier: GO:1901096
Synonyms: regulation of autophagic vacuole fusion; regulation of autophagosome fusion
Parent terms: is a regulation of macroautophagy; is a regulation of organelle organization; is a regulation of protein-containing complex disassembly
Regulates: regulates autophagosome maturation
Child terms with annotated genes: negative regulation of autophagosome maturation (3)
